# uracil binding

Organism: Sus scrofa
Source: Gene Ontology annotations
Aspect: molecular function
Evidence codes: IBA biological aspect of ancestor

Binding to uracil.

Genes annotated directly (1):
- DPYD (dihydropyrimidine dehydrogenase): enables, IBA

Identifier: GO:0002058
Parent terms: is a pyrimidine nucleobase binding
